bent DNA binding
Xenopus tropicalis, Gene Ontology annotations

Binding to DNA in a bent conformation.

Identifier: GO:0003681
Parent terms: is a DNA binding
Aspect: molecular function
Evidence codes: IBA biological aspect of ancestor

Genes annotated directly (1):
- snapc3 (small nuclear RNA activating complex polypeptide 3): enables, IBA
